Organism: Homo sapiens
Source: Enrichr library TRRUST Transcription Factors 2019
Set type: curated targets of a transcription factor
Resource: https://www.grnpedia.org/trrust/

Genes (9):
CDH3 SELE NFKB1 ARHGEF1 MYCN VCAM1 ID2 RELA SHOX

Gene list: HOXA9 human
